Disease: adrenal cortex disease
Species: Xenopus tropicalis
Database: Alliance of Genome Resources disease annotations
Description: An adrenal gland disease that is located in the adrenal cortex.
Identifier: DOID:3952
Synonyms: adrenal cortex diseases
Parent terms: is a adrenal gland disease
Child terms with annotated genes: primary pigmented nodular adrenocortical disease (3); adrenal cortical hypofunction (5); adrenal gland hyperfunction (22); Adrenal Cortex Neoplasms (3)
Evidence codes: IEA electronic annotation

Associated genes (1):
- tp53 (tumor protein p53): implicated via orthology, IEA based on TP53 (Hsa)

Further genes annotated to more specific terms (29):
armc5, avpr1b, bsnd, cacna1h, ciita, clcn2, clcnka, clec16a, crh, crh.2, cybb, cyp11b1, drd2, gabra6, hsd11b2, kcnj1, kcnj5, kdm1a, mhc2-dab, nr0b1, nr3c1, nsmce3, pde8b, prkaca, prkar1a,
ptpn22, ren, serpina1, slc12a1
